# Behr syndrome

Organism: Danio rerio
Source: Alliance of Genome Resources disease annotations
Evidence codes: IEA electronic annotation

A nervous system disease characterized by early-onset optic atrophy, ataxia, pyramidal signs, spasticity, and intellectual disability that has material basis in homozygous or compound heterozygous mutation in the OPA1 gene on chromosome 3q29.

Associated genes (1):
- opa1 (OPA1 mitochondrial dynamin like GTPase): implicated via orthology, IEA based on MGM1 (Sce); IEA based on OPA1 (Hsa)

Identifier: DOID:0111580
Synonyms: ABORTIVE CEREBELLAR ATAXIA; Abortive cerebellar ataxia (BEHRS); BEHRS; infantile hereditary optic atrophy, Behr complicated form of; infantile hereditary optic atrophy, with neurologic abnormalities; optic atrophy in early childhood, associated with ataxia, spasticity, mental retardation, and posterior column sensory loss
Parent terms: is a autosomal recessive disease; is a intellectual disability; is a syndrome; is a optic atrophy; is a Hearing Loss; is a Ataxia; is a Spasm
